GO term: negative regulation of natural killer cell activation
Species: Gallus gallus
Database: Gene Ontology annotations
Description: Any process that stops, prevents, or reduces the frequency, rate or extent of natural killer cell activation.
Identifier: GO:0032815
Synonyms: down regulation of natural killer cell activation; down-regulation of natural killer cell activation; downregulation of natural killer cell activation; negative regulation of NK cell activation
Parent terms: is a regulation of natural killer cell activation; is a negative regulation of lymphocyte activation
Regulates: negatively regulates natural killer cell activation
Aspect: biological process
Evidence codes: IEA electronic annotation

Genes annotated directly (3):
- CLNK (cytokine dependent hematopoietic cell linker): involved in, IEA
- FGR (FGR proto-oncogene, Src family tyrosine kinase): involved in, IEA
- PIBF1 (progesterone immunomodulatory binding factor 1): involved in, IEA
